GO term: meiotic mismatch repair
Species: Aspergillus nidulans FGSC A4
Database: Gene Ontology annotations
Description: A system for the identification and correction of base-base mismatches, small insertion-deletion loops, and regions of heterology that are present in duplex DNA formed with strands from two recombining molecules. Correction of the mismatch can result in non-Mendelian segregation of alleles following meiosis.
Identifier: GO:0000710
Parent terms: is a mismatch repair; is a meiosis I cell cycle process
Aspect: biological process
Evidence codes: IEA electronic annotation

Genes annotated directly (2):
- ANIA_01708 (mismatch repair ATPase MSH6): involved in, IEA
- ANIA_06316 (ATP-binding mismatch repair protein PMS1): involved in, IEA
